# PPARA (peroxisome proliferator activated receptor alpha)

Organism: Homo sapiens
Source: ChEA3 tissue library, innate immunity
Content: genes co-expressed with the factor in samples of this tissue

Co-expressed genes (300):
USP8, MIA2, ZNF765, CNOT6L, MGA, PGBD4, CYP3A5, BTBD9, METTL8, VSIG10, HNRNPA1P54, GANC, TMEM144, SMAD2, FAM221A, SAG, RAB11FIP1, MRE11, TOGARAM2, PCDHB1, RPS6KA5, CLN5, SLC30A7, GCNT3, ALPK1,
SLC35A3, GDPGP1, MYLK3, ERCC4, TAF8, SCRG1, SLC25A45, RAD54L2, MAVS, PCBD2, SPINK9, PGM5P2, MAB21L3, CHST12, C2CD3, TRIM41, ZNF442, CRPPA, MS4A2, ALG14, FBXL18, ETFBKMT, SCYL3, TRIM72, ZNF585B,
CA5A, NPFFR1, SLC35E3, AC073065.3, RP11-93O17.2, SENP5, ZNF280B, METTL21A, NMD3, RP11-113I24.1, GSTO2, FAM107A, ZNF440, SPP2, TTC7B, CPEB1, KLRD1, HERC4, RHD, FBXO48, DCD, CTD-2062F14.2, RP11-38O23.4, RP5-994D16.11, NAALADL2,
RBM22P2, SIX3, ZNF546, CIBAR1P2, EXPH5, RP11-229P13.2, ARID3A, PLA2R1, ZNF835, ADAM32, EFCAB11, GPLD1, REXO1L1P, WFDC1, LIPH, SLC13A5, ZBTB25, MTHFD2P1, SPATA17, TMEM192, AC006509.7, HEPACAM, OR9Q1, SLC24A2, AFG2A,
CCDC122, GEMIN6, ARID5B, FAM228B, MARVELD2, SLC33A1, PPIAL4G, RP5-928E24.4, PLAG1, C4orf36, CDH19, ZNF844, CMB9-22P13.1, FANCD2, STAP2, HLA-V, RP11-111M22.2, STXBP3, ZNF26, RP11-324H7.1, RP11-350O14.18, ZNF788P, AC008132.13, ZNF829, SLC3A1,
ADAMTSL3, AC008914.1, ZNF490, RP11-484L7.1, ZNF70, SKINT1L, CTD-2521M24.4, FRK, GJD2, VTI1A, NEK5, SULT1B1, UBXN6, PLPP2, CCDC125, FBXO15, COL8A1, GSDMB, AC004386.4, CEP41, DEPDC4, MYO15A, RIC8B, Z97634.3, RP11-307A17.2,
TMPRSS4, PPM1K, ARHGEF26, ERBB3, WTIP, H2BC26, ACSBG1, CCDC170, SHOX, RP11-24B13.2, CLDN11, FLRT2, MGAT4C, LPIN1, MCF2L2, CFAP69, TCF23, CNDP1, TTLL5, EEF1A1P31, RP11-451G4.2, POTEC, GNRHR2, MINAR2, AC008565.1,
RP11-578F21.4, ASB3, CCBE1, RNF125, LMOD3, PLD5, TMEM212, PTGR3, GOLGA6L2, WDPCP, ABRAXAS1, H4C15, HERC2P8, CHST6, PKD1L2, RP11-358L22.2, UEVLD, KCNE4, EYA1, ZNF426, AL023875.1, HSD17B2, RPS3AP46, HTN1, TSPAN10,
AP1S3, ACADSB, TRIML2, FGF8, SCLY, SLC4A1, DPP6, CCDC169, ZBTB8B, MARCKSL1P2, NEUROD1, HERC2P5, RP11-628J14.1, GRAMD4P3, ATAD3C, ASB8, ZNF268, MOGAT3, DIS3L, AL354822.1, MROH7, HOXB13, SACK1F, SNX15, TFAP4,
RASEF, SHISA2, ZNF527, OPRD1, SLC35G5, NOS1, GOLGA6L22, AC009060.1, CFAP92, CATSPERG, MIER1, ZNF100, BPNT1, AC156455.2, CYP46A1, KLK2, RP11-354K4.1, ACACB, SLC9A4, PRKAR2A, ZNF486, ATP9B, TRIM73, VDAC1P8, IRAK1BP1,
PDZD7, ANXA8L1, SHH, SPTLC3, KAT7, NAP1L6P, SCIN, ZNF595, MECOM, SLC4A5, EFCAB12, SRGAP1, MARVELD3, ZNF665, KIF6, MMS22L, ABCA9, CDKL5, SGK3, ZNF321P, TBC1D8B, CFAP74, SCN2B, LRCH3, SCAND2P,
ANK3, GYG2P1, WDR43, LYRM7, ZNF688, COL28A1, LYPD5, NUDT6, CYB5R5, TMEM220, CYP4F8, DNAH3, CDIN1, CYP1A2, KCNJ6, PCDHA5, AKR1B15, MYO3B, RIT1, AAK1, KIR3DX1, EFCAB5, ABHD18, ONECUT3, AP002962.1
